Organism: Homo sapiens
Source: DisGeNET, all sources
Class: Disease or Syndrome

Score 0.3 or more (3):
FOXP2, CHD3, BCL11A

Score 0.1 to 0.3 (24):
- MAPT (microtubule associated protein tau)
- BBS1 (Bardet-Biedl syndrome 1)
- CHD1 (chromodomain helicase DNA binding protein 1)
- GALT (galactose-1-phosphate uridylyltransferase)
- GRIN2A (glutamate ionotropic receptor NMDA type subunit 2A)
- MECP2 (methyl-CpG binding protein 2)
- NONO (non-POU domain containing octamer binding)
- NPC1 (NPC intracellular cholesterol transporter 1)
- PTEN (phosphatase and tensin homolog)
- BRSK2 (BR serine/threonine kinase 2)
- SLC25A15 (solute carrier family 25 member 15)
- STUB1 (STIP1 homology and U-box containing protein 1)
- RAI1 (retinoic acid induced 1)
- SPART (spartin)
- KDM6B (lysine demethylase 6B)
- COG4 (component of oligomeric golgi complex 4)
- SRPX2 (sushi repeat containing protein X-linked 2)
- TAX1BP3 (Tax1 binding protein 3)
- PACS1 (phosphofurin acidic cluster sorting protein 1)
- GATAD2B (GATA zinc finger domain containing 2B)
- TRAPPC11 (trafficking protein particle complex subunit 11)
- RNF135 (ring finger protein 135)
- ZDHHC24 (zDHHC palmitoyltransferase 24)
- P2RX5-TAX1BP3 (P2RX5-TAX1BP3 readthrough (NMD candidate))

Score below 0.1, mostly text-mined (3):
APOE, CHD4, SQSTM1

Disease: Apraxia of Phonation
UMLS: C0264611
